Organism: Homo sapiens
Source: ChEA3 tissue library, pancreas
Content: genes co-expressed with the factor in samples of this tissue

Co-expressed genes (300):
PEMT, PHPT1, CCDC12, NDUFS7, MIF, NDUFA11, NDUFB7, LIN7B, NDUFAF3, GPX4, ARL16, MICOS13, CD72, SCAND1, COPE, MAP1LC3A, CHLSN, CUTA, ABHD14A, SMIM29, RABAC1, GADD45GIP1, NDUFA3, SSR4, SELENOW,
SELENOM, LMO1, B3GNT8, BBLN, MZT2B, RTL8A, TMEM205, TIMM17B, NICOL1, NDUFC1, DGCR6L, TMEM61, DNLZ, SYNE4, COX5B, ARL6IP4, COA3, SELENOH, NDUFA13, FBXL15, TZMP1, THAP7, ARL4D, OAZ1, COX17,
IFI27L2, TGFBR3L, HSD17B14, ATP6V0B, ATP5F1D, COPS9, MIEN1, RAB24, TSTD1, COX7A1, RP11-599B13.6, GADD45G, TMA7, GCGR, ROMO1, SAMD11, NDUFB2, LAMTOR4, RNASEK, RPP21, ELOF1, PRDX5, CHCHD5, SURF2, CCDC124,
CCR10, DCTN3, CYB561D2, COX6C, TECR, TMEM160, NDUFB8, TBCB, RTL8B, SDHAF1, MCRIP1, EDF1, ARF5, RAB26, DPM3, HINT2, MRPL53, MRPL54, CISD3, NDUFA7, SF3B5, ANAPC11, ID1, TMEM37, COMTD1,
PTRH1, KRT10, RTL8C, PRDX2, UQCR10, B9D2, DDRGK1, POLR2I, B9D1, TRAPPC5, SERF2, UQCR11, FXYD2, COMMD5, METRN, C21orf58, FDX2, RPL21P122, ATP5IF1, MTLN, YIF1A, NPM2, PET100, CHMP2A, RPS19BP1,
HSD11B1L, KRTCAP2, COX6A1, ZNF580, MRPL34, A1BG, RTBDN, FAAP20, ZFAND2B, SEC61B, RASD1, ARL2, TIMM13, PCSK1N, TPGS1, C19orf53, FFAR1, ZNHIT1, CCS, CD14, BAD, ATRAID, C2CD4B, UBL5, MZT2A,
SLC25A4, FKBP2, SSNA1, DGUOK, SMIM22, AGPAT2, NDUFB4, WDR83OS, RBP4, FMC1, TEN1, SNCB, ANKRD65, CIB1, MRPL41, ZDHHC12, ATP6V1F, RANGRF, COX14, EGFL7, PPP1R35, SDF2L1, ERLN, TSTD3P, AC079150.2,
TMEM179B, C12orf57, FAM174A, DNPH1, EXOSC4, TRIR, SERTAD1, SMIM26, DIPK1B, B3GAT3, PKIG, TECRP1, HAGH, CCDC107, SDSL, DBI, SPAG7, PEX16, DHRS2, CYSTM1, ANKRD39, TMEM141, MRPL57, USE1, CLDN3,
NME3, COA5, NDUFB11, C1orf122, NUPR2, CEBPD, TSR3, PEX39, UQCRQ, POMC, HSCB, MBLAC1, NDUFAF8, BCKDHA, DDT, CH17-472G23.2, TMEM219, ATP6V1G1, TRAPPC6A, PMF1, MRPL23, SPAG16, SPACA9, MRPL33, DCXR,
CRB3, ALKBH7, ELOB, RP11-545G3.2, RBX1, OCIAD2, C19orf73, JTB, SOCS1, HMGN3, C18orf32, NDUFB6, MAGIX, SPCS1, OXLD1, NBDY, SERF1B, ATP5PF, NCBP2AS2, AC241585.1, CMC1, NLRP1, IFT25, CFC1, OLIG1,
SMARCD3, KISS1R, TMPRSS6, ZNF706, AURKAIP1, RNASEH2C, SMDT1, VKORC1, AC007325.4, FFAR4, POLR2F, RP11-195F19.5, TMEM238, CD320, PMVK, NAA38, TMEM17, PCP4, JOSD2, TBCC, ATP5F1E, MDP1, C1QL1, SELENOK, BEX2,
NDUFA2, LAMTOR2, SRA1, C19orf81, UQCC2, POLR2J, LRPAP1, SYNGR4, LSM7, UQCC5, RP11-579O24.1, PSENEN, STUB1, ATPAF2, NUDT22, ECI1, RBP1, ZNF576, FLYWCH2, MRPL27, HSD17B8, CLPP, COX7A2, TRAPPC2B, NDUFS8

Transcription factor: PIN1 (peptidylprolyl cis/trans isomerase, NIMA-interacting 1)
